Gene list: EZH2_skeletal muscle myoblast_hg19_1
Species: Homo sapiens
Database: Harmonizome dataset ENCODE Transcription Factor Binding Site Profiles
Set type: transcription factor binding site profile
Association: gene-transcription factor binding site profile associations by binding of transcription factor near transcription start site of gene in cell line
Measurement: transcription factor DNA-binding by ChIP-seq

Genes (2163):
LCN10, ALX1, ATOSB, KIF12, CEBPG, BLOC1S2, CCDC83, HERC4, KLHL23, FLT3, ITIH5, LMOD3, GNG7, HABP4, NOP53, CFL2, KLRA1P, ERC2, KRTAP10-7, CDH6, KMO, MINDY2, COMMD9, ARMH1, LGI1,
BRD3, CLCN6, CACNA1C, KCNK13, IDH1, BCCIP, CHP2, HNRNPA1P10, KCNH2, ACR, CLTCL1, HRH3, CAP2, BARHL2, FAM89A, GIGYF2, CEP83, CCNF, KCNJ13, COL19A1, KLF1, CALB1, GTPBP3, CCDC77, AFF2,
ALG13, NHSL1-AS1, ATP2A2, DERA, ARHGEF6, FGF19, ATF3, DLEC1, CLPSL2, JUND, DBNDD1, IFNA22P, CHRM5, DLG3, CAMK2B, ADCY1, BICDL2, CXCR4, ALOXE3, AMZ2, ARF5, COX6B2, DCC, GNA14, ANKRD63,
CTDNEP1, DSC3, FANCL, CXorf38, LDLRAD4, CAPZA2, IRS4, KCP, B3GNT7, CHP1, ADAMTS9, KCTD8, CERT1, HDDC3, B3GNT4, RLIG1, CADM2, GLS2, CNOT6L, PHF24, ITGA8, ARHGEF1, BICRAL, ARHGDIG, IL17D,
HPCAL4, POU2AF3, APOL3, CFAP119, L3MBTL4, HIGD2A, CEBPZ, ANO5, JAM3, KCNA4, GDF15, MINDY3, GTF2H1, CPNE4, JMY, CITED4, ARIH1, BNIP2, FEZ1, HILPDA, ADRB3, HSPE1-MOB4, CCDC178, BYSL, DIO3,
INKA1, CAD, AP4S1, ABCC2, GTPBP10, CACNA2D3, COX16, ABHD17B, GPN1, CCDC39, KIAA0319, SACK1E, CYP3A7, EPHA4, C4orf36, H3C8, DNAAF3, CCNT2, COL2A1, IL17RB, CKMT2, CEP95, GPR137B, GALNT12, GPT2,
RACK1, TMEM273, ASB13, LIX1L, INO80E, CRY1, KTI12, TRIR, HAND2, HOXD8, CMPK2, ANAPC7, HS3ST6, FKTN, LGR5, B4GALNT1, JPH3, KRTAP4-2, ABCA4, AVL9, KRTAP5-5, TSLIG2, HCK, FGF10, GTF2F2,
ATG16L2, DGKZ, HTT-AS, HS3ST1, GSX1, LENG1, FOXP1, APCDD1, FLJ36000, KIF26B, FAM24B-CUZD1, CACNG4, BZW2, EPHA10, IL1RAPL2, AQP3, CNOT3, IGF2-AS, GUCD1, IFI30, FAHD1, ASB9P1, CGREF1, FAM117A, APLP1,
COPRS, INSRR, LINC03122, CCDC68, CD300LG, GRAMD2B, DAPK2, DYDC1, C2orf72, BCL6B, GPBP1L1, LANCL2, FSCN1, KIFC3, CMKLR1, CSNK1G1, FGFR3, H2AC15, COG8, STMP1, CREG2, DEGS2, CNKSR2, CERS4, ADGRL1,
EEF2K, DHDH, POFUT3, BLVRB, DONSON, MACF1, CINP, FOXD3, ASPA, ARFGEF2, FZD3, GOLT1A, AKR1E2, GRIK2, DOCK5, CPS1, DNAJB6, CD300A, C8orf34, ASB1, GUSBP11, CYSLTR2, HELQ, ACTR6, HIRIP3,
KLRC4, KCNN2, ARHGAP42, CDHR1, HSCB, FAM201A, EPHA8, ENOX1, CR1, BCL3, ACSL4, DHX33, KCNJ18, ABR, CIDEA, EPHA7, CXXC4, CSAD, HTR5A, IGFBP2, KCNV1, CD302, DYNLL2, IMMP1L, IGSF3,
ALOX15, COG4, BEX4, ARMC10, FBL, ABO, PJVK, ANKRD36BP2, CWH43, CD3E, COX7A2L, GAPT, DLGAP1, C16orf86, AVPR1A, FBLN5, ANO3, KCTD18, BRD7P3, GHR, GYG2P1, IDH3A, DBX2, NKAPD1, ATP1A1-AS1,
ATG3, KLF8, HELZ, ESPN, CLINT1, GRHL1, FSBP, CARTPT, HSPB2, CNTN2, EPB41L4A, ADCY5, LINC00520, CLDN7, CNPY1, TLCD3B, CBLN2, FAM78B, LIF, GYS2, IKZF3, GPC4, CHMP5, B4GALT5, CDHR4,
CLEC4GP1, GNAS, E2F4, CSMD2, IRX4, DCTD, DBX1, BRD10, EIF4A2, HMGCLL1, B3GALT5-AS1, LINC01558, CHRM2, LINC00242, LINC01465, GALNT11, CCDC122, ART5, LAMTOR3, GOLGA7B, CETN4P, HIKESHI, BOD1L1, ERG, H3C10,
COPS5, C5orf22, DRAXIN, HSPE1, GDAP1L1, FAM163A, RMP64, FNTA, CRABP1, CCDC97, HEPN1, ANKRD34C, DENND1A, CHST9, C6orf120, COL28A1, HAGH, CA9, CTTNBP2, CDKL1, AHSA1, HSPB8, CYS1, GSTCD, ANKRD29,
ERRFI1, C6orf141, DYNC1LI2, CLEC2L, GPR65, COL23A1, CHMP7, CCK, ARPC5, HYOU1, CPNE3, ENHO, KIN, GJC3, LARGE2, ELOVL6, ACTN2, CYP2G1P, AQP9, DMRTA2, ERMARD, CLVS2, EFNA3, AGBL5, IPMK,
DRC10, INPP5K, CDK4, ITPRIPL1, CLIC4, C19orf47, EDAR, DECR1, GPRIN2, B3GAT1, CBX2, CA12, DDX6, KCNB2, C8orf44-SGK3, HJV, EPB41L5, FRG1BP, CDO1, ALK, DCTN6, DIRAS2, DIPK2B, BTK, ACE,
COMT, CCDC124, NIBAN2, IGF2BP3, GLP1R, CLEC14A, ATP6V1G1, ARHGEF10, HOXB3, KCNK9, HMX2, HAS1, CFAP61, ATP2C2, CACNA1E, CELSR1, KCNA7, BRWD3, FGF18, HAO2, BRPF3, GCGR, BRD8, DNAJC25-GNG10, GOLGA8A,
C15orf40, AMACR, BRIP1, GRID1, DARS1, CNFN, CLPTM1, KCNJ3, ASIC1, GAREM2, YWHAH-AS1, DRP2, CARD9, GALNT13, HERC1, CALY, CPT1B, HCN3, CYP2R1, KIF5A, IGLL5, GIN1, HS3ST2, CHDH, KRTAP2-1,
GDF7, LHFPL6, GTF2A2, KCMF1, IL20RB, ABCA5, INPP4B, ATP9A, FBXO48, L3MBTL2, KIT, CRISPLD1, KANK4, DNAJA2, C17orf58, ABHD12B, IQSEC1, EMP2, CREB3, ATP2B2, ADGRG2, KCNA1, AGPAT5, KCNQ1DN, GPM6B,
PABIR3, CHGA, LINC00310, CNNM1, CAPRIN1, QTMAN, FAM120A2P, ADGRD2, ID1, EBI3, LANCL1, AGPAT1, AKAP9, BLOC1S5, FASTKD5, RUMY2, KCTD20, ADAP2, AIMP1, CACNA2D2, ACTC1, EBF1, ACBD5, FDX1, RPP38-DT,
EBPL, FRRS1L, INPP1, FRAS1, EIF2S1, HCG4, C9orf85, ANKRD22, CGN, KLHL3, DDX47, IQCB1, POLR1G, CHMP3, CEP192, AIM2, CPT1C, DDX17, DOC2B, EPN3, FZD1, ATP2A3, ACBD4, DNAI1, DACT3,
KLRK1, KLF4, DUSP19, GPX3, DENND4A, EMC2, HOXA13, ADO, APC2, ARID1A, APTX, GUCY1A2, KDR, ALAD, ASXL1, AP1M2, CADM1, ZBED8L, FOXI3, GLG1, BZW1, CLLU1, FERRY3, H1-0, LGI4,
EFCAB6, LMOD2, BAIAP3, BLCAP, ENTPD3-AS1, HBA1, BEST2, GAS2L3, BARHL1, NIBAN1, CCNI2, CCDC126, ATP1B2, GPR27, FAM169A, H2AZ2, GLIPR1L2, FBXO16, LMTK2, DTNA, FREM3, CRACDL, BET1, C16orf46, DUSP9,
ACAD9, CDKAL1, EDA, HSPA4L, FOXN4, FAM216B, TMEM266, LIN7A, GLUL, FSIP1, KCNN1, GLB1L3, GON4L, ODAPH, HES4, MATCAP2, ADCYAP1R1, CSF1, LIPT1, GKN1, DEPDC5, CPAMD8, KBTBD3, KCNJ5, ADAMTS18,
EIF4ENIF1, ADGRV1, KIFAP3, ERI2, CAMK1D, KDM8, GABRD, ECHDC2, DOCK8-AS1, H3-3B, EPCIP, HMGCS1, CKS1B, ARHGAP8, CLUL1, DNAH11, CHEK2, CREM, ABHD2, GRHL3, TAFA4, FAM177A1, FBXO42, CCDC88C, KSR2,
FIGN, ADM2, KLHL13, CHST1, ERGIC2, HPSE2, HSPA8, GCM2, BRINP3, FAM24B, AMPD2, KLRC4-KLRK1, MYORG, HEXIM2, ADCY2, GTF2I, ADRA2A, GRM8, ANK3, C17orf100, ALKAL1, H2BC13, ACTA1, ACADVL, AKAP5,
GCAT, FGF2, CECR7, HYKK, ELAPOR1, EED, ALG11, KIF20A, CD24, GSPT1, KCNA3, CCNB1IP1, A2M, DDX19A, CCNI, BDP1, AIFM3, CASZ1, ID3, CA14, GRTP1, DGCR8, BAX, EGFL6, CLMB,
LINC00304, GLCCI1, HCN4, DBP, KCTD4, GARIN3, CRBN, EFCAB11, EGR2, BCKDHA, ANKK1, KBTBD8, DGAT2, COPS2, BMP7, CD70, ERICH5, CHRNA5, FAAH, LHX6, EVC, CCNK, MRPL58, ASCL1, DOLPP1,
FAM131C, DNAJB7, EFR3B, APBA1, CAT, GPR160, HMGA2, ASCL4, ARG2, ANP32E, EIF4H, CPNE8, CALM3, EHBP1L1, EPGN, ATR, INSR, GLRX2, KLHL9, CD274, ETS1, KRTAP5-2, FSD1L, FAM138D, CRY2,
H2AC20, HUNK, DUOXA2, FGF14-IT1, GNG3, FBXO30, H2BC15, EXOSC5, GRP, ENKUR, ENPP3, DYNC1I1, MINAR1, ACHE, IFNK, ATP5F1C, CRX, FGR, AURKA, CHAD, FAM47E-STBD1, CPD, DGCR5, ITPKC, ENPP2,
CHAC2, DNAAF5, INHBA, VIRMA, IGSF9B, KLHL35, GLTPD2, HCRTR1, GUCY1B2, CADM4, C1QL2, FAM168A, CA3, CCDC51, KCNK15, KLK10, AP2B1, CDC27, BCO2, AP4B1, ECEL1, ICAM1, GPALPP1, KRT5, DCAF17,
HAPLN1, FAM53C, FAS-AS1, BTG4, AMBP, ARHGEF3, ALDH1B1, CCDC186, COPZ2, DIPK1B, FRAT2, FOXRED1, ACTMAP, KCNJ4, CHRNA9, LINC00327, GRIA4, EPB41, BRINP1, CBX6, CEP76, COL9A2, KCNS2, BRF1, EPOP,
LMTK1, IKZF1, IL17REL, FARP1, BLOC1S1, DCAF12, ANKRD19P, BLM, FOXO4, EGR4, NALF2, GPATCH8, BPHL, CR1L, B3GAT2, FREM2, DLX4, AGAP3, INTS12, ARHGAP10, INSYN2B, CRCT1, BBS5, FEZF2, CLIC6,
ESR2, COX6A2, C9orf78, BMPR2, BCL11B, HAP1, DHRS3, GRB14, ATOSA, COL17A1, FLVCR2, ANKRD55, FIZ1, LCMT2, FBN3, CRAMP1, HPGD, H1-9P, AK5, GAD2, BID, BABAM1, CCDC63, INSM2, FBXO27,
HSD17B2, DISP1, SIRAL1, GART, EBF4, HOPX, EFHB, INTS13, KIF19, CHST4, DESI2, BFSP1, HMGB2, ALKBH1, DAB1, CFAP410, COCH, DUSP14, CENPI, CMTM4, MAPDA, AMN, KISS1R, LIN28A, FOXD1,
RUBCNL, ACOXL, AP2A1, CDC42BPB, DRD1, CDK6, CNNM3, GABRB2, LINC02872, CACNA1G, KIF20B, ABCG4, KLK4, RIOX1, AARS2, GUCY1A1, ARID4A, FPR1, HIGD2B, KLHL34, ACAD11, IL32, GJA1, TAFA5, IQGAP2,
KRTAP20-1, ACADM, CACNB2, GSS, ICMT, DYNC1I2, IGSF21, AAK1, ENTREP1, EVA1C, ANKRD18DP, FLT4, ASPG, CHN2, ESYT1, ADD2, EPOR, LGMN, ASAH1, KLHDC7B, CFAP276, GNG4, ADRA1D, FIGLA, CXCL12,
GPR4, BCL7C, FA2H, KCNF1, DSN1, CCKBR, CFAP95, CASR, HTR1E, BLOC1S6, HMGN3, APOE, FZD10, ALG2, ABHD17C, KCNS3, EPM2AIP1, FNBP4, HDHD5-AS1, FGF4, GFOD2, ANKS1B, EIF1AD, CAMSAP3, HAND1,
CKB, KCNC4, IFNA8, C1QL1, FBLN7, ELMO1, ADAMTS9-AS2, KLHDC8A, ALKAL2, KRTAP1-1, CUX2, KNTC1, PRORP, LAMA1, DCTN4, FADS2, BHLHA9, CLUHP3, KCTD19, CNOT8, ATP6V0B, DBNDD2, KANK3, CFAP161, CDKN1A,
CALM2, CHST8, LMX1B, FAM241B, KCNK10, DDIT4, EEF1B2, JCAD, CA7, CENPT, ENTPD7, ANTXR2, CDC25C, HDGFL1, ERAP2, CH25H, FBH1, FAF2, GSC, FLJ45079, YJU2, JAKMIP2, ATP2B4, LRATD2, CAPZA1,
CCDC121, LINC00862, EP300, DPYSL3, KIRREL2, FAM131B, ARMC5, DSCAML1, ELP5, FOXD4L1, CNR1, IRAK1, ENDOV, KIF18A, MIR1915HG, ADAMTS20, CCDC171, CDX2, DNAJB11, CACNA1B, IRF6, DOCK1, ANKRD16, DDX39B, APPBP2,
PRXL2A, DNAAF9, HPD, DGCR6L, FBXL13, CASKIN1, FLJ41941, FOXA1, CYP2S1, ANKRD42, FXYD7, CLTA, BCL2L13, BCKDK, HEPACAM, DZANK1, GZMK, CNTNAP1, B4GALNT2, PRMT2IP, HSF4, RUBCN, ADAP1, DDX31, EGFR,
RADX, GRIN3A, COPS6, ISG20L2, ADGRB2, BHLHE22, KRTAP10-11, TMEM267, CBS, LMO2, IL12RB2, BSX, IGFL4, MEIOC, GABPB1-IT1, DYRK2, AJUBA, CRADD, EEF2, FGGY, LHX5, CHMP1B, CYP1B1, LEMD2, JRKL,
INA, DSCAM, EMILIN2, CDK8, E2F5, C1QTNF4, ATF7IP, ALDH2, IRF2BP1, KRT38, C9orf163, ITGA9, KCNH8, GNPTAB, GUCY2D, EFS, GALK2, CDK12, APBA3, KDM5A, CCT6A3P, BDKRB2, FAM53A, ATF5, ATXN3L,
FBN2, ADAMTS8, KRT72, CDIP1, FBXL8, FARSB, IL11RA, GALNT14, COQ8B, GHITM, HDC, ADGRG7, KANK1, ARHGAP40, HMMR, CDH3, COG6, CASTOR1, LCA5L, DHX8, EPHX4, BCAT2, HEXIM1, C2orf15, DR1,
CCDC180, EXOC3L1, EMC9, CPPED1, EGR1, RUSF1, GLB1L, CSPG5, EPPIN, HTR1A, BTN1A1, ADGRA1, ALMS1, CA2, FAM168B, CSTL1, C9orf43, CTF1, HAUS4, CUEDC1, ARL5C, FANCI, DSTYK, EYA2, C3orf70,
DNAH2, ENKD1, ERLEC1, KLRG2, CD8A, DLGAP5, C11orf52, CDV3, GNPAT, CETN3, KANSL3, BLOC1S5-TXNDC5, B3GNT3, H2AC21, ADAMTS3, FAM171A1, DBT, ANOS1, CYB5B, DPY19L2P4, IFI6, ACKR3, FUT2, CHST6, COQ2,
CXCL14, ADPGK, ALDH1A2, CREB5, ATCAY, ATP5PD, CDC37, GRM3, CA11, KCNK2, ANKRD1, FBXO28, AGL, AASS, CRYAB, BMP3, IFNLR1, ELK4, ABCF2, CHRDL1, IRX6, GPR180, KCNK1, FRG1, GAB3,
KRT10, EIF5A2, GAR1, CEP78, EIF3J, FGF8, ITGA2, EAF2, DNAH8, ADAMTS10, AP3S2, HES3, C1orf74, DOCK8, JUP, GPR50, C1orf21, GNAO1, FABP3, ERMP1, CCDC149, COXFA4L3, LINC00273, DLK1, CENPF,
CA4, FN1, FAM149A, CSTF1, APLP2, ITSN1, CNOT1, DGKA, FUCA1, LIPG, CACNB4, LINC00312, AIF1L, ANGPT2, EGFEM1P, CACFD1, LINC03042, KCNIP4, BANF1, DRD3, CACNA1H, DCAF6, DOK1, FOXA3, ATP6V1C2,
LHX1, GRIN2D, WHRN, ANKRD20A8P, HTT, BPNT1, APOB, EBAG9, ADRA1A, ERCC1, HFM1, GSC2, CDC73, COX5A, C4orf33, CHORDC1, KLHL20, GSG1L, KDM4B, DNAJC25, CD247, CSRP1, KRTAP9-3, BOC, CDX4,
HIF1AN, KLF14, AJAP1, DIXDC1, ISLR2, KCNK12, ATP8A2, H2BC20P, CYB561A3, ARRDC3, ATP8B4, LINC00184, AHSG, ARL1, ISM2, ANKRA2, AP2M1, DISC1, GCC1, GAS7, FRMD5, CNTN5, BRAP, C2CD3, CDC20B,
HSPB3, HAPLN4, BEST3, JKAMP, GALNTL6, EFNA1, IHH, ASF1A, ATRNL1, COX7B, ANKDD1A, LIMK2, CEACAM18, LMF1, EML5, DLX3, DUSP22, CYP2E1, GFRA2, KRCC1, FAM76B, COA4, COLCA1, PLAAT5, EPHA3,
DOK5, CACNG8, FAM120AOS, C12orf42, HUS1B, BSDC1, EHD3, ISY1, GNRHR2, CYP1A1, FAM174B, CR2, CLASRP, DUS4L, ISY1-RAB43, KIAA1549L, FGF3, AKAP11, ESAM, LASP1, IST1, C1orf50, ALG8, FAM13B, CAMK2N2,
ARHGEF16, ERBIN, BST2, GLIPR1, B3GLCT, CYTIP, GPAT3, CCDC82, ADAMTS16, DUSP18, ADSL, DHRS7, GREB1L, ATP7B, CCNA1, LITAF, NEXMIF, KRT74, APBB1, GPR149, BMF, ANKRD40, DOK6, CRYBB2P1, MARF1,
ITGB2, PSMA3-AS1, GDAP1, GPBP1, IFI27L1, GRM1, EXOC8, EPO, HSPA12B, ANKRD6, DANCR, GRIK3, HINT2, KIAA1217, CFAP69, CALCB, GATAD2B, IFIT3, CLCN4, KIF1A, CFAP70, CCNDBP1, LACC1, CLIC2, GJA3,
AGTPBP1, FUT3, NALF1, INPP5J, COX6C, GATA2, DTX1, DRG1, DLL3, HNRNPAB, PHETA2, ANKRD13C, CFAP74, CHCHD5, IGDCC3, ADPRM, DEDD, ADGRB1, COPA, GPR12, CD177, GOLM2, GUCY2EP, ADAMTSL2, FGFR2,
AVP, BATF3, ETNPPL, KNDC1, CHD8, DENND1B, KCNG3, HSPB2-C11orf52, JAGN1, FAM13C, GASK1A, FIRRM, CIZ1, HOXA10, GRIN1, KCNQ1OT1, FOXI2, DUSP26, COMP, CAB39L, EPPIN-WFDC6, AMPH, HID1, HSDL2, ASCL2,
H2AC13, ADRB1, ASRGL1, KIAA0586, CIRSR, CWC27, LMAN1, KRT1, CPQ, CDK18, FBXL21P, DCHS2, KIAA1210, ABCC11, CBX3P2, TMEM132E-DT, CYP27B1, CLEC4G, EPSTI1, FLJ22184, ITPK1, GBX1, DESI1, B3GALT2, HLF,
CNGA3, ITGAL, DSTN, APEX2, CELF6, B4GALNT4, AOX1, AASDHPPT, CHRD, C3orf80, CLCN2, CRTAC1, PGGHG, CA8, LAMP3, KDM5C, HTRA3, CMTM8, LIMCH1, BUD31, ANLN, ATP6V0A1, F3, BCRP3, IRF8,
CPLX1, DGLUCY, HMGCS2, C1orf115, BNC1, ANO1, GNAI3, CELF3, DHH, DDB1, GRIK1, FAM221B, ELK1, HIGD1A, CYP4F22, GRIK1-AS1, CHAF1B, ATG14, HPS5, CFAP263, LRRC8C-DT, ARHGAP20, DLX6, ERC1, ARMC3,
CNMD, C8orf44, HRK, ASB3, EXOSC3, FEM1B, ARID3B, FHIT, FOXC1, CSMD3, GPATCH2L, HAS2-AS1, B4GALT2, BEGAIN, IGFBP4, EFNA2, HSD17B4, ESM1, CMTM1, ENTREP2, CHL1, BBS4, CLRN1, DMC1, HMGXB4,
GPCPD1, CEP290, COPS4, COLEC12, CDC123, ARPIN, CRLF1, DKKL1, DEUP1, RNF32-DT, EOMES, KCNH7, ATP6V1E1, COPG1, DKK4, VPS35L, HIPK1, C7orf57, ALDH3A2, KDF1, ACIN1, CNTN1, CENPP, GJB6, GALR1,
ADAMTS1, ECEL1P2, DEPTOR, HBG2, GAL, FHOD1, C22orf39, FLJ46066, COG5, CCDC185, F2RL1, GRIA3, HSPH1, FGF14, CCDC8, IMPACT, GNB4, ISCA1, IRF4, JHY, CRYGD, CSPG4, ELP4, AKAP8L, GEM,
EMC4, HDAC9, ELAVL3, CRYL1, IPO5, BRMS1, CTCF, KIF11, LTAP1, GRID2, C1orf162, HOXC12, CCDC175, FUBP3, BMP6, TEDC1, DOCK9, GPC3, DLG5, KIAA0040, ELOVL7, LNP1, DGCR11, ADAMTS6, CROCC,
GORASP2, ATP6V1D, KLB, ANXA1, ATP12A, LINC01547, GIPR, CCDC157, CHIC1, ARHGEF12, INSYN1, ALG6, HCRTR2, CISD1, DCTPP1, H1-5, COLGALT2, KCNH4, DIS3, FAM219A, GPRIN3, CBLL1, ATG101, KLHL33, ITGB4,
ELAVL4, KDM4A, CASP3, FAR1, CAMTA1, ARL5B, CHRDL2, ALOX5, GATM, ANKRD13B, CPM, ENY2, CPNE9, ICAM5, BATF, ACTN3, CPXM2, BEND4, LINGO1, ATF7IP2, HOXA10-HOXA9, HGSNAT, LHX2, STUM, ATG4C,
ACAA2, FBLL1, MAP3K21, HR, TSLIG3B, FGL2, ELAPOR2, GINS3, BCAS2, C22orf23, APH1B, CMSS1, CDON, IFI27L2, CFAP206, CNTFR, LAMA3, A4GALT, COA6, DHX40, CBX5, FBXO34, PVALEF, GABPB1, ID2,
ADAMTS19, ERCC5, ICA1, TMEM131L, KCNQ3, IDH2, KREMEN1, GABBR2, GNG13, GM2A, BAZ2A, CDADC1, GRWD1, FHIP1A, DCLRE1B, CDH23, DPP8, CDH1, EXOC4, IMMP2L, INMT, ARMH4, CRMA, BHLHE41, CASP2,
FBP1, HMCN1, ARPIN-AP3S2, HADHA, LOC100128398, ANKRD27, SLF2, SHISAL2B, CEP126, ESRP1, ADGRL2, CBL, BBS12, GLB1L2, CXADR, C10orf71, MACROH2A2, DSG2, CCDC91, EXD1, KCTD16, KRTAP1-5, KCNH1, KLF15, L3HYPDH,
CMKLR2, ADGRB3, HOXA4, EMILIN3, DCHS1, GLDC, FFAR4, C14orf39, C2CD4C, KIF5C, LINC02693, CELSR3, CCND2, EIF2AK3, CRKL, ADAM33, KLHL41, EFNB3, HAND2-AS1, FADS6, KRTAP10-6, C18ORF21, FBXL20, CDRT4, HAS3,
DCAF11, ATP1B4, ATOH1, EEF1G, KCNH3, DACH2, CCDC89, DLG2, CPA2, CYP26B1, DYDC2, FSTL4, BICD1, ARID3C, FGF5, DNAJB4, H2BC21, HERC6, CTNNA3, AHSP, DNAI7, BTF3L4, RBIS, LLGL2, KCNK17,
ETNK1, HOXD11, KCND3, NICOL1, CASP4, CPVL, CEP350, DLG4, JPX, CAP1, BAG1, GRIA2, CENPV, GOT2, ARX, CMC1, CACNA2D1, CADPS, GSK3B, HES5, EID2, FOXQ1, DDX24, ADAMTS15, LHFPL3,
HMGCL, KDM6B, FAH, H2AC18, KATNIP, EHBP1, SLX9, KCND2, HADHB, DUSP4, IDNK, IL17C, SLIRP-OT1, DHX38, GATA5, C2CD2L, ERVMER34-1, ATP9B, HYI, JPH1, ISL1, IRF2BP2, HNRNPA1, ADNP, EDC3,
CAMKV, JAKMIP1, C16orf95, EXOC3L2, ARFIP1, CD14, LMTK3, GPR83, ATAD1, CCT6B, ANP32B, INMT-MINDY4, HLA-H, EMC7, YJU2B, HBM, KIF26A, COL14A1, EBLN2, DUSP8, HS3ST4, CHMP4B, COL9A3, GNPDA2, GREM2,
CTXN3, H2BC10, EMID1, WASHC4, ANKMY2, BICDL1, ACER2, DPP3, FAM114A1, AVPR1B, GBGT1, FGFBP3, HOTTIP, DHCR24, CCDC73, GPR37, CASD1, RUMY4, GPR6, ATP11A, BTBD19, ARHGAP9, LMO3, HOMER1, FOXL1,
GRB7, ATP8A1, CDPF1, CDH17, CDCA4, IRF5, EPN1, EME1, CCDC88A, HGF, HAPSTR1, KCNC3, COPS7A, CLEC11A, GALR3, HNF1B, CENPC, RETREG3, DENND2C, EIF2S2, FBXO11, MCUB, GOSR1, CPLX3, C11orf96,
GRHL2, CNPY3, DIPK1C, CCSER1, FBXL16, CBR4, DOCK3, ASPSCR1, LINC00324, FGFR1OP2, AKAP8, CPT1A, FGF20, GLRX5, HPCA, KAT7, H2AJ, LKAAEAR1, ADRA2B, FAM20B, ITGAE, KATNB1, AHR, CTNND2, SACK1B,
GGA3, HNRNPC, BIK, FSAF1, IP6K2, ERO1B, C1orf54, CLSTN1, LAMB4, DNAL4, DMRT1, CNTLN, C8orf33, GET3, FRMD3, GAPDHS, LGI3, C14orf119, ARID5B, GPR21, BCRP2, EPAS1, EDIL3, HES2, GTF3C1,
DOK2, DUOX2, BLVRA, C18orf32, CADPS2, DNAJC9, DPYSL5, FSD2, HOOK3, DNM1, DEPDC1, LBX1, ACAN, LINC00254, JADE3, SHISAL2A, CELF4, DNAL1, HBA2, CHD5, ANXA2R, ANKRD13C-DT, INPP5E, DYNLRB1, CHMP4C,
CYP2B6, GAS5, EPHA6, ATP5PO, CLSTN2, FYTTD1, AKR1B15, GPR158, GTF3C4, ANGEL1, BLOC1S1-RDH5, RUMY1, CPSF4, LDAH, CEP170B, DROSHA, ACAD10, LINC02915, BCAN, KRABD1, ISG20, IGFBP5, DACT1, KCTD2, CNIH1,
GABARAPL2, ABCD3, AKT1S1, LAYN, KRTAP10-10, GCSH, KRTAP10-2, EPCAM, CFL1P1, DCTN3, CCPG1, COX7C, ALDH6A1, LGI2, CNIH3, CFAP52, HINT3, EIF4E3, ID4, COL26A1, IQSEC2, DAOA-AS1, FGF1, AKIRIN2, DAZAP2,
BICC1, ANKRD18A, HOXB6, LMOD1, CLN6, CILP, FNTB, CDKN1C, FUBP1, CEP135, GUF1, ANGPTL5, DLD, ARMC7, HTR2C, AKNA, APLF, CHST12, IL12A, GABRA2, DRC7, EPHB3, DMAP1, KRT28, C1D,
ANO2, GCH1, IFI44L, CPXM1, INTS6, DDX5, CXCR2P1, FURIN, DOC2A, CNEP1R1, CHST10, TMEM94, ABCC8, BRSK2, C10orf88, GRIN2C, MINDY4, LIN52, KLC3, HAPLN3, COG7, TENT5C, C2orf42, EFCAB13, CACNA1D,
C19orf53, CCDC15, KLHL14, GRIN2B, AASDH, CCDC6, ATP2C1, KCNK4, LGR6, CDK5R2, GRIN3B, ABCA1, CCDC160, LIFR, HSD11B2, CEP57, DMTF1, GPRC5C, AHCY, CTH, FIS1, CBR3, CCT3, KCNQ2, LIPC,
ABCG2, ARL2BP, C11orf87, ANO4, IL27RA, HRH2, HSPA5, EML2, CALR, GADL1, CACNA1A, CD276, ODAD2
